Reactive Attachment Disorder
Homo sapiens, Rat Genome Database disease ontology annotations

Markedly disturbed and developmentally inappropriate social relatedness that begins before age 5 and is associated with grossly pathological child care. The child may persistently fail to initiate and respond to social interactions in a developmentally appropriate way (inhibited type) or there may be a pattern of diffuse attachments with nondiscriminate sociability (disinhibited type). (From DSM-V)

Identifier: DOID:9007872
Synonyms: Reactive Attachment Disorders
Parent terms: is a Neurodevelopmental Disorders
Evidence codes: IAGP association of genotype and phenotype

Genes annotated directly (1):
- DRD4 (dopamine receptor D4): susceptibility, IAGP PMID:11126393
